Irf8 (interferon regulatory factor 8)
Mus musculus, DoRothEA, low-confidence levels D and E

Confidence scale: A (highest, curated) to E (lowest, predicted from motifs or co-expression)

Confidence D, negative mode of regulation (2):
Tlr3, Gas2

Confidence D, positive mode of regulation (11):
- Tlr4 (toll-like receptor 4)
- Cflar (CASP8 and FADD-like apoptosis regulator)
- Ncf2 (neutrophil cytosolic factor 2)
- Cybb (cytochrome b-245, beta polypeptide)
- Il12a (interleukin 12a)
- Ciita (class II transactivator)
- Il10 (interleukin 10)
- Dab2 (disabled 2, mitogen-responsive phosphoprotein)
- Il1b (interleukin 1 beta)
- Igf1 (insulin-like growth factor 1)
- Nf1 (neurofibromin 1)
